mitochondrial complex I deficiency
Mus musculus, Alliance of Genome Resources disease annotations

A mitochondrial metabolism disease characterized by a wide range of manifestations including marked and often fatal lactic acidosis, cardiomyopathy, leukoencephalopathy, pure myopathy and hepatopathy with tubulopathy. Among the numerous clinical phenotypes observed are Leigh syndrome, Leber hereditary optic neuropathy and MELAS syndrome. It can have material basis in mutations in multiple different genes, both nuclear-encoded and mitochondrial-encoded.

Identifier: DOID:0060536
Synonyms: deficiency of mitochondrial NADH dehydrogenase component of complex I; isolated mitochondrial respiratory chain complex I deficiency; isolated NADH-coenzyme Q reductase deficiency; isolated NADH-CoQ reductase deficiency; isolated NADH-ubiquinone reductase deficiency; mitochondrial oxidative phosphorylation disorder
Parent terms: is a mitochondrial metabolism disease
Child terms with annotated genes: nuclear type mitochondrial complex I deficiency (39)
Evidence codes: IEA electronic annotation; TAS traceable author statement

Associated genes (14):
- Aifm1 (apoptosis-inducing factor, mitochondrion-associated 1): implicated, TAS (Aifm1<Hq>) PMID:18791645
- AU015836 (expressed sequence AU015836): implicated via orthology, IEA based on MIA40 (Sce)
- Chchd4 (coiled-coil-helix-coiled-coil-helix domain containing 4): implicated via orthology, IEA based on MIA40 (Sce)
- Elac2 (elaC ribonuclease Z 2): implicated via orthology, IEA based on TRZ1 (Sce)
- Nars2 (asparaginyl-tRNA synthetase 2 (mitochondrial)(putative)): implicated via orthology, IEA based on SLM5 (Sce)
- Ndufa1 (NADH:ubiquinone oxidoreductase subunit A1): implicated, TAS (Ndufa1<tm1.1Nay>) PMID:28506826
- Ndufs1 (NADH:ubiquinone oxidoreductase core subunit S1): implicated via orthology, IEA based on NDUFS1 (Hsa)
- Ndufs2 (NADH:ubiquinone oxidoreductase core subunit S2): implicated via orthology, IEA based on gas-1 (Cel)
- Ndufs4 (NADH:ubiquinone oxidoreductase core subunit S4): implicated, TAS (Ndufs4<tm1Capt>) PMID:19460290 | implicated via orthology, IEA based on ND-18 (Dme)
- Ndufs6 (NADH:ubiquinone oxidoreductase core subunit S6): implicated, TAS (Ndufs6<Gt(AR0138)Wtsi>) PMID:22474353
- Ndufs7 (NADH:ubiquinone oxidoreductase core subunit S7): implicated via orthology, IEA based on ND-20 (Dme)
- Ndufv1 (NADH:ubiquinone oxidoreductase core subunit V1): implicated via orthology, IEA based on ND-51 (Dme), nuo-1 (Cel)
- Slc25a10 (solute carrier family 25 (mitochondrial carrier, dicarboxylate transporter), member 10): implicated via orthology, IEA based on DIC1 (Sce)
- Trmt5 (TRM5 tRNA methyltransferase 5): implicated via orthology, IEA based on TRM5 (Sce)

Further genes annotated to more specific terms (32):
- Acad9 (acyl-Coenzyme A dehydrogenase family, member 9)
- Foxred1 (FAD-dependent oxidoreductase domain containing 1)
- Mtfmt (mitochondrial methionyl-tRNA formyltransferase)
- Ndufa10 (NADH:ubiquinone oxidoreductase subunit A10)
- Ndufa11 (NADH:ubiquinone oxidoreductase subunit A11)
- Ndufa12 (NADH:ubiquinone oxidoreductase subunit A12)
- Ndufa13 (NADH:ubiquinone oxidoreductase subunit A13)
- Ndufa2 (NADH:ubiquinone oxidoreductase subunit A2)
- Ndufa6 (NADH:ubiquinone oxidoreductase subunit A6)
- Ndufa8 (NADH:ubiquinone oxidoreductase subunit A8)
- Ndufa9 (NADH:ubiquinone oxidoreductase subunit A9)
- Ndufaf1 (NADH:ubiquinone oxidoreductase complex assembly factor 1)
- Ndufaf2 (NADH:ubiquinone oxidoreductase complex assembly factor 2)
- Ndufaf3 (NADH:ubiquinone oxidoreductase complex assembly factor 3)
- Ndufaf4 (NADH:ubiquinone oxidoreductase complex assembly factor 4)
- Ndufaf5 (NADH:ubiquinone oxidoreductase complex assembly factor 5)
- Ndufaf6 (NADH:ubiquinone oxidoreductase complex assembly factor 6)
- Ndufaf8 (NADH:ubiquinone oxidoreductase complex assembly factor 8)
- Ndufb10 (NADH:ubiquinone oxidoreductase subunit B10)
- Ndufb11 (NADH:ubiquinone oxidoreductase subunit B11)
- Ndufb11b (NADH:ubiquinone oxidoreductase subunit B11B)
- Ndufb3 (NADH:ubiquinone oxidoreductase subunit B3)
- Ndufb7 (NADH:ubiquinone oxidoreductase subunit B7)
- Ndufb8 (NADH:ubiquinone oxidoreductase subunit B8)
- Ndufb9 (NADH:ubiquinone oxidoreductase subunit B9)
- Ndufc2 (NADH:ubiquinone oxidoreductase subunit C2)
- Ndufs3 (NADH:ubiquinone oxidoreductase core subunit S3)
- Ndufs8 (NADH:ubiquinone oxidoreductase core subunit S8)
- Ndufv2 (NADH:ubiquinone oxidoreductase core subunit V2)
- Nubpl (nucleotide binding protein-like)
- Timmdc1 (translocase of inner mitochondrial membrane domain containing 1)
- Tmem126b (transmembrane protein 126B)
